# PD182026

Organism: Homo sapiens
Source: Probes & Drugs

Targets (4):
- GRIN1 (glutamate ionotropic receptor NMDA type subunit 1): cellular pActivity 4.57
- GRIN2A (glutamate ionotropic receptor NMDA type subunit 2A): cellular pActivity 4.57
- GRIN2B (glutamate ionotropic receptor NMDA type subunit 2B): cellular pActivity 6.52
- GRIN2C (glutamate ionotropic receptor NMDA type subunit 2C): cellular pActivity 4.06
